abnormal ventral side
Xenopus laevis, Xenbase phenotype annotations

Abnormality of ventral side.

Identifier: XPO:0107267
Synonyms: abnormality of ventral side

Genes whose perturbation gives this phenotype (10):
- ctnnb1.L (catenin beta 1 L homeolog): morpholino injection|mRNA injection PMID:38968117
- ctnnb1.S (catenin beta 1 S homeolog): morpholino injection|mRNA injection PMID:38968117
- dkk1.L (dickkopf WNT signaling pathway inhibitor 1 L homeolog): mRNA injection PMID:38968117
- dkk1.S (dickkopf WNT signaling pathway inhibitor 1 S homeolog): mRNA injection PMID:38968117
- lefty1.L (left-right determination factor 1 L homeolog): mRNA injection PMID:38968117
- lefty1.S (left-right determination factor 1 S homeolog): mRNA injection PMID:38968117
- nodal1.L (nodal homolog 1 L homeolog): mRNA injection PMID:38968117; morpholino injection|mRNA injection PMID:38968117
- nodal1.S (nodal homolog 1 S homeolog): mRNA injection PMID:38968117; morpholino injection|mRNA injection PMID:38968117
- szl.L (sizzled L homeolog): morpholino injection PMID:38968117
- szl.S (sizzled S homeolog): morpholino injection PMID:38968117
